# oviduct epithelium

Organism: Homo sapiens
Source: Harmonizome dataset TISSUES Text-mining Tissue Protein Expression Evidence Scores
Set type: tissue
Association: protein-tissue associations from automated text-mining of biomedical literature
Measurement: association by text-mining

There are two types of cells within the simple columnar epithelium of the Fallopian tube. Ciliated cells predominate throughout the tube, but are most numerous in the infundibulum and ampulla. Interspersed between the ciliated cells are peg cells, which contain apical granules and produce the tubular fluid. This fluid contains nutrients for spermatozoa, oocytes and zygotes. (BRENDA Tissue and Enzyme Source Ontology, BTO_0002402)

Genes (82):
OVGP1, DPF1, IFIT5, IFI6, EPSTI1, CSAD, RSAD2, KLHL21, HDAC11, MGAT1, IFI44, TLR3, PGR, PGRMC2, IFI27, USP18, CXCL16, IFIH1, CNOT1, TLR2, STING1, BMP5, TAP1, OCM2, OCM,
ESR2, HSP90B1, SPP1, P2RY2, NTRK1, HAS3, MUC16, MYD88, ACSL1, ADM, IFITM1, FSHR, CUBN, NR2F2, KCNN3, TGFB3, BCAN, DGAT1, ESR1, ISG15, GJA1, TERT, TGFBI, FADS2, HSPD1,
NOD1, HAS2, IGF1, PLIN2, AHR, ALLC, GPER1, SLC2A1, MGAT5, TLR4, IRF3, CLU, RIGI, ABO, PGRMC1, GAPDH, IVD, LTF, TGM2, INS, ACTB, MIB1, LRP2, FGF2, ACTG1,
NOD2, TLR5, PTGES, HSPA8, TGFB2, CALCA, CYP2B6
